ionic stress resistance: decreased (glucitol))
Saccharomyces cerevisiae S288C, Saccharomyces Genome Database phenotype annotations

Parent terms: is a ionic stress resistance: decreased

Genes whose perturbation gives this phenotype (1):
- PSA1 (mannose-1-phosphate guanylyltransferase): reduction of function, classical genetics, mutant is dependent on osmotic support from sorbitol PMID:10974101
